Set: Phospholipid Biosynthetic Process (GO:0008654)
Species: Homo sapiens
Database: Enrichr library GO Biological Process 2026
Set type: genes annotated to a Gene Ontology biological process
Resource: http://www.geneontology.org/

Genes (45):
FITM1, DEGS1, CPNE3, SGMS1, ABCA8, FITM2, DHDDS, CLN3, PIP5K1A, AGPAT5, FLVCR1, CERS5, DOLPP1, OSBP, SAMD8, IDI1, SPTLC1, DPM3, NUS1, CPNE7, PLD6, FAR1, DOLK, SRD5A3, KDSR,
DPM2, SGMS2, CPNE1, LPCAT1, HDHD5, PCYT2, VAPA, CERT1, DPM1, SPTLC2, SPTSSA, FADS1, MBOAT1, FDPS, IDI2, AGPAT3, DHRSX, SPHK2, AGPAT4, CPNE6
